# regulation of cell proliferation in bone marrow

Organism: Homo sapiens
Source: Gene Ontology annotations
Aspect: biological process
Evidence codes: IEA electronic annotation; ISS sequence or structural similarity

A process that modulates the frequency, rate or extent of cell proliferation in the bone marrow.

Genes annotated directly (1):
- SETD4 (SET domain containing 4): involved in, ISS; IEA

Further genes annotated to more specific terms (6):
FGFR2 HMGA2 LEF1 MIR10A MIR27B SHC1

Identifier: GO:0071863
Synonyms: regulation of bone marrow cell proliferation
Parent terms: is a regulation of cell population proliferation
Regulates: regulates cell proliferation in bone marrow
Child terms with annotated genes: positive regulation of cell proliferation in bone marrow (5); negative regulation of cell proliferation in bone marrow (1)
